microRNA set: Cockayne Syndrome
Species: Homo sapiens
Database: miEAA, miRWalk Diseases mature

microRNAs (1):
hsa-miR-521
